# protein import into peroxisome membrane

Organism: Arabidopsis thaliana
Source: Gene Ontology annotations
Aspect: biological process
Evidence codes: IBA biological aspect of ancestor

The targeting of proteins into the peroxisomal membrane. The process is not well understood, but both signals and mechanism differ from those involved in peroxisomal matrix protein import.

Genes annotated directly: involved in, IBA (4):
- PEX19-1 (peroxin 19-1)
- PEX19-2 (peroxin 19-2)
- PEX3 (peroxin 3)
- PEX3-1 (peroxin 3-1)

Identifier: GO:0045046
Synonyms: peroxisome membrane protein import; protein transport into peroxisome membrane
Parent terms: is a intracellular protein transport; is a peroxisomal membrane transport; is a protein localization to membrane; is a protein localization to peroxisome; is a establishment of protein localization to peroxisome; is a establishment of protein localization to membrane
